Set: flemming body
Species: Homo sapiens
Database: Harmonizome dataset GO Cellular Component Annotations 2015
Description: A cell part that is the central region of the midbody characterized by a gap in alpha-tubulin staining. It is a dense structure of antiparallel microtubules from the central spindle in the middle of the intercellular bridge. (Gene Ontology, GO_0090543)
Link: http://amigo.geneontology.org/amigo/term/GO:0090543
Set type: cellular component

Genes (8):
NUP62, IST1, VPS4B, CAPG, OR2A4, CHMP4C, RAN, VPS4A
